histone H3K14 ubiquitin ligase activity
Schizosaccharomyces pombe, Gene Ontology annotations

Catalysis of the transfer of a ubiquitin molecule to histone 3 at the lysine-14 residue.

Identifier: GO:0140851
Synonyms: histone H3-K14 ubiquitin ligase activity; histone ubiquitin ligase activity (H3-K14 specific)
Parent terms: is a histone H3 ubiquitin ligase activity
Aspect: molecular function
Evidence codes: IDA direct assay; NAS non-traceable author statement

Genes annotated directly (1):
- rbx1 (SCF ubiquitin ligase complex subunit Rbx1): enables, IDA (has input hht1) PMID:31468675; IDA (has input hht3) PMID:31468675; IDA (has input hht2) PMID:31468675

Complexes and other annotated entities (1):
- CLR4 E3 ubiquitin ligase/methyltransferase complex: enables, NAS PMID:16024659
